Gene list: GOCC_GLYCOCALYX
Species: Mus musculus
Database: MSigDB 2026.2.Mm, GO cellular component
Description: glycocalyx
Exact source: GO:0030112

Members (22):
- Psmd10 (proteasome (prosome, macropain) 26S subunit, non-ATPase, 10)
- Spag6l (sperm associated antigen 6-like)
- Dctn3 (dynactin 3)
- Akt1 (Akt serine/threonine kinase 1)
- Psma6 (proteasome subunit alpha 6)
- Ptpn23 (protein tyrosine phosphatase, non-receptor type 23)
- Pkhd1l1 (polycystic kidney and hepatic disease 1-like 1)
- Cylc2 (cylicin, basic protein of sperm head cytoskeleton 2)
- Ndrg1 (N-myc downstream regulated gene 1)
- Afg3l2 (AFG3-like AAA ATPase 2)
- Eml4 (echinoderm microtubule associated protein like 4)
- Csnk2b (casein kinase 2, beta polypeptide)
- Grk4 (G protein-coupled receptor kinase 4)
- Acadm (acyl-Coenzyme A dehydrogenase, medium chain)
- Spag6 (sperm associated antigen 6)
- Ak9 (adenylate kinase 9)
- Cylc1 (cylicin, basic protein of sperm head cytoskeleton 1)
- Ccin (calicin)
- Cyb5r3 (cytochrome b5 reductase 3)
- Ssbp1 (single-stranded DNA binding protein 1)
- Ndufs4 (NADH:ubiquinone oxidoreductase core subunit S4)
- Defb22 (defensin beta 22)
